Organism: Mus musculus
Source: Alliance of Genome Resources curated wild-type expression
Aspect: anatomical structure

Genes expressed here (286):
- Cntn1: (TS28, immunohistochemistry) PMID:25820347
- Unc5c: (TS28, RNA in situ) PMID:23457482
- Pqbp1: (TS28, RNA in situ) PMID:16190883; (TS27, RNA in situ) PMID:16190883
- Fos: (TS28, RNA in situ) PMID:15618518
- Ptbp2: (TS27, RNA in situ) PMID:11231079
- Ets2: (TS28, RNA in situ) PMID:15618518
- Cdkl5: (TS28, RNA in situ) PMID:15917271
- Etv1: (TS28, RNA in situ) PMID:15618518
- Tcf7l2: (TS28, RNA in situ) PMID:15618518
- Adk: (TS27, immunohistochemistry) PMID:33863781; (TS28, immunohistochemistry) PMID:33863781
- Ndrg2: (TS28, RNA in situ) PMID:15618518
- Fut9: (TS28, immunohistochemistry) PMID:12626397
- Penk (preproenkephalin): (TS28, RNA in situ) PMID:18603407
- Hs3st4: (TS28, RNA in situ) PMID:15944372
- Farp2: (TS27, RNA in situ) PMID:12935915; (TS28, RNA in situ) PMID:12935915
- Negr1: (TS28, RNA in situ) PMID:34599206
- Nwd1 (NACHT and WD repeat domain containing 1): (TS28, immunohistochemistry) PMID:30004576
- Elmo3: (TS28, RNA in situ) PMID:31521773
- Spi1: (TS28, RNA in situ) PMID:15618518
- Plag1: (TS27, RNA in situ) PMID:16193498; (TS28, RNA in situ) PMID:16193498
- Sst: (TS27, immunohistochemistry) PMID:11780120; (TS28, RNA in situ) PMID:18603407; 1 more
- Pax6: (TS28, immunohistochemistry) PMID:28768156; (TS27, RNA in situ) PMID:10781961; 1 more
- Kcnj9: (TS28, RNA in situ) PMID:8630252
- Dclk1: (TS28, immunohistochemistry) PMID:11124993
- Msi1 (musashi RNA-binding protein 1): (TS28, immunohistochemistry) PMID:11588182
- Zfp467: (TS28, RNA in situ) PMID:15618518
- Zfhx2: (TS28, RNA in situ) PMID:16257534
- Neo1: (TS28, immunohistochemistry) PMID:23457482; (TS28, RNA in situ) PMID:23457482
- Ncam1: (TS28, RNA in situ) PMID:16687575
- Lhx9: (TS28, RNA in situ) PMID:10330499
- Fgf9: (TS28, RNA in situ) PMID:19544582
- Ablim3: (TS28, RNA in situ) PMID:17194709
- Ezh2: (TS28, immunohistochemistry) PMID:25370275
- Hmgb1: (TS28, RNA in situ) PMID:15618518
- Adgrl1: (TS28, RNA in situ) PMID:28018171
- Kif3c: (TS28, RNA in situ) PMID:11331403
- Pmm2: (TS27, immunohistochemistry) PMID:16115222
- Trim3: (TS28, RNA in situ) PMID:15618518
- Tnk2: (TS28, RNA in situ) PMID:16750431; (TS28, RNA in situ) PMID:16052498; 2 more
- Slitrk2: (TS28, RNA in situ) PMID:19924824
- Lmx1a (LIM homeobox transcription factor 1 alpha): (TS27, immunohistochemistry) PMID:20498066
- Ndrg4 (N-myc downstream regulated gene 4): (TS28, RNA in situ) PMID:15618518
- Fgfr3: (TS28, RNA in situ) PMID:19544582
- Pip4k2b: (TS28, RNA in situ) PMID:15018809
- Dner: (TS28, immunohistochemistry) PMID:11950833
- Grin2c: (TS28, RNA in situ) PMID:7518474; (TS28, RNA in situ) PMID:18603407
- Slitrk4: (TS28, RNA in situ) PMID:19924824
- Slc30a3: (TS28, RNA in situ) PMID:12401442
- Cdh2: (TS28, RNA in situ) PMID:16687575
- Homer2: (TS28, RNA in situ) PMID:10493740; (TS28, RNA in situ) PMID:18603407; 1 more
- Fgf1: (TS28, RNA in situ) PMID:19544582; (TS27, RNA in situ) PMID:19544582
- Nrxn3 (neurexin III): (TS28, RNA in situ) PMID:36395107
- Isl2: (TS28, RNA in situ) PMID:15618518
- Tlx3: (TS28, RNA in situ) PMID:15618518
- Etv5: (TS28, RNA in situ) PMID:19544582
- Zbtb20 (zinc finger and BTB domain containing 20): (TS28, immunohistochemistry) PMID:11744704
- Plp1: (TS28, immunohistochemistry) PMID:10493736; (TS28, immunohistochemistry) PMID:12966208; 1 more
- Trim59 (tripartite motif-containing 59): (TS28, RNA in situ) PMID:15618518
- Pitpnm1: (TS28, RNA in situ) PMID:12562526
- Fgfrl1: (TS28, RNA in situ) PMID:19544582
- Brpf1: (TS28, knock-in reporter) PMID:24646517
- Dvl3 (dishevelled segment polarity protein 3): (TS28, RNA in situ) PMID:16487141
- Cited1 (Cbp/p300-interacting transactivator with Glu/Asp-rich carboxy-terminal domain 1): (TS28, RNA in situ) PMID:17047318
- Fgf5: (TS28, RNA in situ) PMID:19544582; (TS27, RNA in situ) PMID:19544582
- Ap4m1: (TS28, RNA in situ) PMID:19559397
- Map2: (TS28, immunohistochemistry) PMID:17984326
- Atoh1: (TS28, RNA in situ) PMID:7721778; (TS28, RNA in situ) PMID:15618518
- Krit1: (TS28, RNA in situ) PMID:16455310
- Nefh: (TS28, immunohistochemistry) PMID:17961552
- Eef2k: (TS28, RNA in situ) PMID:12213630
- Uqcrq: (TS28, RNA in situ) PMID:16901643
- Rnf7: (TS28, immunohistochemistry) PMID:30269386; (TS28, knock-in reporter) PMID:30269386
- Gng3: (TS28, immunohistochemistry) PMID:11685543
- Ntm: (TS27, RNA in situ) PMID:34599206; (TS28, RNA in situ) PMID:34599206
- Sema6c: (TS28, RNA in situ) PMID:17029982
- Ogdh: (TS28, RNA in situ) PMID:16901643
- Gnaq: (TS28, immunohistochemistry) PMID:11685543
- Gnaz: (TS28, immunohistochemistry) PMID:11685543; (TS27, immunohistochemistry) PMID:11685543
- Celsr2: (TS28, RNA in situ) PMID:11850187
- Fgf15: (TS28, RNA in situ) PMID:19544582
- Cd47: (TS28, RNA in situ) PMID:25288019; (TS28, immunohistochemistry) PMID:25288019
- Nova2: (TS27, RNA in situ) PMID:9789075
- Vps26b: (TS28, RNA in situ) PMID:15618518
- Kirrel3: (TS28, RNA in situ) PMID:15908127
- Foxn3: (TS28, RNA in situ) PMID:15618518
- Trim8: (TS28, RNA in situ) PMID:15618518
- Syk: (TS28, immunohistochemistry) PMID:28768156
- Ndrg3: (TS28, RNA in situ) PMID:15618518
- Atp1a1: (TS28, RNA in situ) PMID:15618518
- Nrxn1: (TS28, RNA in situ) PMID:36395107
- Pnck: (TS28, RNA in situ) PMID:17056143
- Cul5 (cullin 5): (TS28, knock-in reporter) PMID:30269386; (TS28, immunohistochemistry) PMID:30269386
- Klf15: (TS28, RNA in situ) PMID:15618518
- Tfap2a: (TS28, immunohistochemistry) PMID:28912684
- Cbln3: (TS28, RNA in situ) PMID:10964938
- Smarca1: (TS28, RNA in situ) PMID:11359880
- Nfia: (TS28, RNA in situ) PMID:15618518
- Neurod2: (TS28, RNA in situ) PMID:15618518
- Tfap2b: (TS28, immunohistochemistry) PMID:28912684; (TS28, RNA in situ) PMID:15618518
- Pdlim3 (PDZ and LIM domain 3): (TS28, RNA in situ) PMID:15618518
- Nexmif: (TS28, RNA in situ) PMID:22531377
- Kndc1: (TS28, RNA in situ) PMID:17984326; (TS28, RNA in situ) PMID:18603407; 1 more
- Tuba8: (TS28, RNA in situ) PMID:19896110
- Msi2: (TS28, immunohistochemistry) PMID:11588182
- Slc12a5: (TS27, RNA in situ) PMID:14648690; (TS28, RNA in situ) PMID:14648690
- C030029H13Rik: (TS28, RNA in situ) PMID:16901643
- Gad1: (TS28, knock-in reporter) PMID:22578469; (TS28, immunohistochemistry) PMID:31521773
- Ism1: (TS28, immunohistochemistry) PMID:24675886
- Gsx1: (TS28, RNA in situ) PMID:15618518
- Fgf2: (TS28, RNA in situ) PMID:19544582
- Pip4k2a (phosphatidylinositol-5-phosphate 4-kinase, type II, alpha): (TS28, RNA in situ) PMID:15018809
- Nav2: (TS28, RNA in situ) PMID:32081718; (TS28, RNA in situ) PMID:21419114
- Fgfr1: (TS28, RNA in situ) PMID:19544582
- Hivep2: (TS28, RNA in situ) PMID:15618518; (TS28, RNA in situ) PMID:14624490
- Pmm1: (TS27, immunohistochemistry) PMID:16115222; (TS28, immunohistochemistry) PMID:16115222
- Fgf22: (TS28, RNA in situ) PMID:19544582
- Plat: (TS28, RNA in situ) PMID:8801257
- Llgl1: (TS28, immunohistochemistry) PMID:25050931
- Mrps17: (TS28, RNA in situ) PMID:15618518
- Cbln1 (cerebellin 1 precursor protein): (TS28, RNA in situ) PMID:36395107
- Mapk10: (TS28, immunohistochemistry) PMID:8717339
- Ascl1: (TS28, RNA in situ) PMID:15618518
- Slitrk1: (TS28, RNA in situ) PMID:19924824
- St8sia2: (TS27, RNA in situ) PMID:9231707
- Grin2b: (TS28, RNA in situ) PMID:18603407
- Map2k4: (TS28, RNA in situ) PMID:10095085
- Etv4: (TS28, RNA in situ) PMID:19544582
- Mycl: (TS28, RNA in situ) PMID:15618518
- Kcnj3: (TS28, RNA in situ) PMID:8630252
- Id3: (TS28, RNA in situ) PMID:15618518
- Dvl1: (TS28, RNA in situ) PMID:16487141
- Pip5k1b: (TS28, RNA in situ) PMID:15018809
- Ncoa1: (TS28, RNA in situ) PMID:15618518
- Hdac2: (TS28, RNA in situ) PMID:15618518; (TS28, immunohistochemistry) PMID:18651664
- Numbl: (TS28, RNA in situ) PMID:11922143
- Trim2: (TS28, RNA in situ) PMID:15618518
- Mobp: (TS28, RNA in situ) PMID:18603407
- Gfap: (TS28, immunohistochemistry) PMID:33863781
- Skil: (TS28, RNA in situ) PMID:8834472
- 4933409K07Rik: (TS28, RNA in situ) PMID:16901643
- Fgfr2: (TS28, RNA in situ) PMID:19544582; (TS27, RNA in situ) PMID:19544582
- Bcar1: (TS28, RNA in situ) PMID:16687575; (TS28, RNA in situ) PMID:18603407; 1 more
- Celsr3: (TS28, RNA in situ) PMID:11850187; (TS28, RNA in situ) PMID:16487141
- Rgmb: (TS28, RNA in situ) PMID:23457482; (TS28, immunohistochemistry) PMID:23457482
- Rere (arginine glutamic acid dipeptide (RE) repeats): (TS28, immunohistochemistry) PMID:24466353
- Pikfyve: (TS28, RNA in situ) PMID:15018809
- Dux: (TS28, RNA in situ) PMID:17668377
- Pcdhga1: (TS28, RNA in situ) PMID:15964765
- Unc5b: (TS28, RNA in situ) PMID:23457482
- Pogz: (TS28, immunohistochemistry) PMID:31430754
- Anp32a: (TS28, immunohistochemistry) PMID:25866766
- Ubtf: (TS28, RNA in situ) PMID:15618518
- Pou2f1: (TS28, RNA in situ) PMID:15618518
- Smarcd3: (TS28, RNA in situ) PMID:15618518
- Cln3: (TS28, RNA in situ) PMID:25303899; (TS28, immunohistochemistry) PMID:25303899
- Rora: (TS28, RNA in situ) PMID:9220474
- Cadps: (TS28, immunohistochemistry) PMID:14715936; (TS28, immunohistochemistry) PMID:16506193; 1 more
- Lsamp: (TS27, RNA in situ) PMID:34599206; (TS28, RNA in situ) PMID:34599206
- Reln: (TS28, RNA in situ) PMID:16193498; (TS28, RNA in situ) PMID:21419114; 5 more
- Fgf14: (TS28, RNA in situ) PMID:10640713
- Nrxn2: (TS28, RNA in situ) PMID:36395107
- Daam2: (TS28, RNA in situ) PMID:15464228
- Bcl2l1: (TS28, RNA in situ) PMID:7753802
- Fbxo41: (TS28, knock-in reporter) PMID:26063905
- Phc2 (polyhomeotic 2): (TS28, RNA in situ) PMID:15580621
- Camk4: (TS28, immunohistochemistry) PMID:25288019
- Sox4: (TS28, RNA in situ) PMID:15618518; (TS28, RNA in situ) PMID:10925158
- Gnao1 (guanine nucleotide binding protein, alpha O): (TS27, immunohistochemistry) PMID:11685543; (TS28, immunohistochemistry) PMID:11685543
- Plagl1: (TS27, RNA in situ) PMID:16193498; (TS28, RNA in situ) PMID:11578877; 2 more
- Iglon5: (TS28, RNA in situ) PMID:34599206
- Pip5k1c: (TS28, RNA in situ) PMID:15018809
- Gnai2: (TS28, immunohistochemistry) PMID:11685543
- Dag1: (TS28, RNA in situ) PMID:12670716; (TS28, immunohistochemistry) PMID:12670716
- Otx2: (TS28, RNA in situ) PMID:15618518; (TS27, immunohistochemistry) PMID:8887325; 1 more
- Pafah1b3: (TS28, RNA in situ) PMID:22522921
- Casp3: (TS28, immunohistochemistry) PMID:15044550; (TS27, immunohistochemistry) PMID:20596079
- Hmgb2: (TS28, RNA in situ) PMID:15618518
- Cln5: (TS28, RNA in situ) PMID:25303899; (TS28, immunohistochemistry) PMID:25303899
- Lingo1: (TS28, immunohistochemistry) PMID:18186492
- Snx3: (TS28, RNA in situ) PMID:20817026
- Elmo2: (TS28, RNA in situ) PMID:31521773; (TS27, RNA in situ) PMID:16443196
- Mki67 (antigen identified by monoclonal antibody Ki 67): (TS28, immunohistochemistry) PMID:22095825
- Galnt17: (TS28, RNA in situ) PMID:7808217
- Arf6: (TS28, RNA in situ) PMID:15836626; (TS27, RNA in situ) PMID:15836626
- Pax7: (TS28, RNA in situ) PMID:15618518
- Nfic: (TS28, RNA in situ) PMID:15618518
- Atm (ataxia telangiectasia mutated): (TS28, RNA in situ) PMID:9697112
- Mxi1: (TS28, RNA in situ) PMID:15618518
- Syp: (TS28, immunohistochemistry) PMID:10493740
- Lrrk2: (TS27, RNA in situ) PMID:20403420
- Fgf6: (TS28, RNA in situ) PMID:19544582
- Rbfox3: (TS28, immunohistochemistry) PMID:20181585; (TS28, immunohistochemistry) PMID:22095825; 5 more
- Hs3st2 (heparan sulfate (glucosamine) 3-O-sulfotransferase 2): (TS28, RNA in situ) PMID:15944372
- Ndst1: (TS28, RNA in situ) PMID:15944372
- Pomgnt1: (TS28, RNA in situ) PMID:12670716
- Cadps2: (TS28, immunohistochemistry) PMID:16506193; (TS28, RNA in situ) PMID:14715936; 2 more
- Prune1: (TS28, RNA in situ) PMID:17033939; (TS28, immunohistochemistry) PMID:17033939
- Socs2: (TS27, RNA in situ) PMID:10867663; (TS28, RNA in situ) PMID:10867663
- Lnx2: (TS28, RNA in situ) PMID:11922143
- Bmal1: (TS28, RNA in situ) PMID:15618518
- Grin1: (TS28, RNA in situ) PMID:18603407
- Camk1g: (TS28, RNA in situ) PMID:17056143
- Pafah1b1: (TS28, RNA in situ) PMID:22522921
- Zic1: (TS28, immunohistochemistry) PMID:21937600; (TS28, immunohistochemistry) PMID:17524391; 1 more
- Phf6: (TS27, RNA in situ) PMID:17698420; (TS28, RNA in situ) PMID:17698420; 1 more
- Hdac1: (TS28, immunohistochemistry) PMID:18651664
- Sez6 (seizure related gene 6): (TS27, RNA in situ) PMID:12351182
- Arhgef9: (TS28, RNA in situ) PMID:11168555
- Ccm2: (TS28, RNA in situ) PMID:16455310
- Tmem50b: (TS28, RNA in situ) PMID:18541381; (TS28, immunohistochemistry) PMID:18541381
- Grm2: (TS28, immunohistochemistry) PMID:28912684
- Grin2a: (TS28, RNA in situ) PMID:18603407
- Camk1d: (TS28, RNA in situ) PMID:17056143
- Rgma: (TS28, RNA in situ) PMID:23457482; (TS28, immunohistochemistry) PMID:23457482
- Unc5a: (TS28, RNA in situ) PMID:23457482
- Fgf10: (TS28, RNA in situ) PMID:19544582
- Olig1: (TS28, RNA in situ) PMID:15618518
- Tacc2: (TS28, RNA in situ) PMID:15618518
- Pip5k1a: (TS28, RNA in situ) PMID:15018809
- Pip4k2c: (TS28, RNA in situ) PMID:15018809
- Astn2: (TS28, RNA in situ) PMID:20573900
- Pdcd10: (TS28, RNA in situ) PMID:16455310
- Ptbp1: (TS27, RNA in situ) PMID:11231079
- Elmo1: (TS28, RNA in situ) PMID:31521773; (TS27, RNA in situ) PMID:16443196
- Meis1: (TS28, RNA in situ) PMID:15618518
- Inpp5f: (TS28, RNA in situ) PMID:21424340
- Slitrk5: (TS28, RNA in situ) PMID:19924824
- Nbn: (TS27, RNA in situ) PMID:10915761
- Zfp24: (TS27, RNA in situ) PMID:18096443; (TS28, RNA in situ) PMID:18096443
- Tpp1: (TS28, immunohistochemistry) PMID:25303899; (TS28, RNA in situ) PMID:25303899
- Cd72: (TS28, RNA in situ) PMID:14534257
- Camk1: (TS28, RNA in situ) PMID:17056143
- Coro1c: (TS27, immunohistochemistry) PMID:15813925; (TS28, immunohistochemistry) PMID:15813925
- Tbata: (TS28, RNA in situ) PMID:17961552; (TS28, immunohistochemistry) PMID:17961552
- Pax3: (TS28, RNA in situ) PMID:15618518
- Tspan5: (TS28, RNA in situ) PMID:11472858
- Eomes: (TS27, immunohistochemistry) PMID:20498066; (TS28, knock-in reporter) PMID:19830823
- Slc1a2: (TS28, RNA in situ) PMID:8601800; (TS27, RNA in situ) PMID:8601800
- Id1: (TS27, RNA in situ) PMID:8989525; (TS28, RNA in situ) PMID:8989525
- Podxl: (TS27, RNA in situ) PMID:15661640; (TS28, RNA in situ) PMID:15661640
- Neurod1: (TS27, immunohistochemistry) PMID:16368089; (TS28, RNA in situ) PMID:15618518
- Fktn (fukutin): (TS28, RNA in situ) PMID:12670716
- Fgf4: (TS28, RNA in situ) PMID:19544582; (TS27, RNA in situ) PMID:19544582
- Nr4a1: (TS28, RNA in situ) PMID:15618518
- Nr4a3: (TS28, RNA in situ) PMID:15618518
- Neto2: (TS28, RNA in situ) PMID:15464227
- Mef2a: (TS28, immunohistochemistry) PMID:9013788; (TS28, RNA in situ) PMID:15618518
- Ntf3: (TS28, RNA in situ) PMID:15044550
- Tubb3 (tubulin, beta 3 class III): (TS28, immunohistochemistry) PMID:16061694; (TS28, immunohistochemistry) PMID:22095825; 1 more
- Pitpnc1: (TS28, RNA in situ) PMID:12562526
- Bhlhe22: (TS27, RNA in situ) PMID:12175497
- Ccne1: (TS28, RNA in situ) PMID:20863901
- Atxn1: (TS28, RNA in situ) PMID:8789437
- Kcnj6: (TS28, immunohistochemistry) PMID:23261870; (TS27, immunohistochemistry) PMID:23261870; 1 more
- Barhl1 (BarH like homeobox 1): (TS27, knock-in reporter) PMID:15044550; (TS28, RNA in situ) PMID:15044550; 1 more
- Bcl6: (TS28, RNA in situ) PMID:15618518
- Fgf18 (fibroblast growth factor 18): (TS28, RNA in situ) PMID:19544582
- Prox1: (TS28, knock-in reporter) PMID:17117441; (TS28, immunohistochemistry) PMID:17117441
- Ephb1 (Eph receptor B1): (TS28, RNA in situ) PMID:7609620
- Sox11: (TS28, RNA in situ) PMID:10925158
- Nfib: (TS28, RNA in situ) PMID:37365500; (TS28, RNA in situ) PMID:15618518
- Tfam: (TS28, RNA in situ) PMID:15618518
- Plagl2: (TS27, RNA in situ) PMID:16193498; (TS28, RNA in situ) PMID:16193498
- Gli2 (GLI-Kruppel family member GLI2): (TS28, RNA in situ) PMID:15618518
- Cadm1: (TS28, immunohistochemistry) PMID:15862624
- Inka2: (TS28, RNA in situ) PMID:26292052
- Zic2: (TS28, immunohistochemistry) PMID:18755297
- Tcf12: (TS28, RNA in situ) PMID:8261111; (TS28, RNA in situ) PMID:10548422
- Tmem176b: (TS28, RNA in situ) PMID:16814752
- Srgap1: (TS27, RNA in situ) PMID:19137586
- Hspb8: (TS28, RNA in situ) PMID:22213583
- Elf2: (TS28, RNA in situ) PMID:15618518
- Olig2: (TS28, RNA in situ) PMID:15618518
- Ccni: (TS28, RNA in situ) PMID:18603407
- Wiz: (TS28, RNA in situ) PMID:9795207
- Calb2: (TS28, RNA in situ) PMID:18603407
- Dgkd (diacylglycerol kinase, delta): (TS28, RNA in situ) PMID:17357084
- Mycbp2: (TS28, RNA in situ) PMID:12036515; (TS27, RNA in situ) PMID:12036515
- Fzd3: (TS28, RNA in situ) PMID:16487141
- Bcat1: (TS28, RNA in situ) PMID:17150414; (TS27, RNA in situ) PMID:17150414
- Hs3st1: (TS28, RNA in situ) PMID:15944372
- Pafah1b2: (TS28, RNA in situ) PMID:22522921
- Cntn6: (TS28, RNA in situ) PMID:28018171
- Mecp2: (TS28, RNA in situ) PMID:15917271
- Slc1a3: (TS28, RNA in situ) PMID:8601800; (TS28, RNA in situ) PMID:15085178; 1 more
- Apc2: (TS27, RNA in situ) PMID:15018807; (TS28, RNA in situ) PMID:15018807

Structure: cerebellum internal granule cell layer
Identifier: EMAPA:35219
Parent terms: part of cerebellum granule cell layer
